Relations of Homo sapiens COL13A1 in curated interaction databases, through Pathway Commons

COL13A1 interacts with AGR2 (BioGRID) [PMID 30575818]; COLGALT2 (BioGRID) [PMID 33961781]; FN1 (HPRD) [PMID 11956183]; HMGA1 (IntAct/BioGRID) [PMID 30021884]; HSPG2 (HPRD) [PMID 11956183]; ITGA1 (HPRD) [PMID 10713152]; LAIR2 (BioGRID) [PMID 33961781]; MTDH (BioGRID) [PMID 22199357]; NID1 (HPRD) [PMID 11956183]; NID2 (HPRD) [PMID 11956183]; PLOD1 (BioGRID) [PMID 33961781]; PLOD3 (BioGRID) [PMID 33961781]; PRNP (BioGRID) [PMID 36543142]; SOX2 (BioGRID) [PMID 34732716]; SPARC (HPRD) [PMID 11956183]; SYNPR (BioGRID) [PMID 33961781].